glycine metabolic pathway
Homo sapiens, Rat Genome Database Pathway Ontology annotations

Those metabolic reactions involved in the synthesis, utilization and/or degradation of glycine, a non-essential amino acid. Glycine has the simplest amino acid structure with a hydrogen atom as its side chain. It is the major inhibitory neurotransmitter.

Identifier: PW:0000440
Parent terms: is a inhibitory neurotransmitter metabolic pathway; is a hydrophobic amino acid metabolic pathway
Evidence codes: ISO sequence orthology

Genes annotated directly (2):
- SHMT1 (serine hydroxymethyltransferase 1): ISO PMID:3110140
- SHMT2 (serine hydroxymethyltransferase 2): ISO PMID:3110140
